Organism: Homo sapiens
Source: Rat Genome Database disease ontology annotations
Evidence codes: EXP inferred from experiment; IAGP association of genotype and phenotype; IEP expression pattern; ISS sequence or structural similarity

Genes annotated directly (19):
- APOE (apolipoprotein E): susceptibility, IAGP PMID:17706090
- CAT (catalase): severity, IAGP PMID:23961996
- CHAT (choline O-acetyltransferase): EXP from CTD PMID:27064256
- COL11A1 (collagen type XI alpha 1 chain): EXP from CTD PMID:22922875
- EDN1 (endothelin 1): IEP PMID:21946544
- EPDR1 (ependymin related 1): EXP from CTD PMID:27064256
- FERMT2 (FERM domain containing kindlin 2): EXP from CTD PMID:27064256
- GLIS3 (GLIS family zinc finger 3): EXP from CTD PMID:27064256
- GSTM1 (glutathione S-transferase mu 1): susceptibility, IAGP PMID:18334963
- HGF (hepatocyte growth factor): susceptibility, IAGP PMID:23585864
- MMP9 (matrix metallopeptidase 9): IAGP PMID:17110919; IAGP PMID:21655354; IAGP PMID:23441116
- MTHFR (methylenetetrahydrofolate reductase): susceptibility, IAGP PMID:19936026
- MUC5AC (mucin 5AC, oligomeric mucus/gel-forming): IEP PMID:21139981
- NOS3 (nitric oxide synthase 3): IAGP PMID:20069064 | susceptibility, IAGP PMID:23422825
- PLEKHA7 (pleckstrin homology domain containing A7): EXP from CTD PMID:22922875
- PRSS56 (serine protease 56): EXP from CTD PMID:21532570; ISS from MouseDO
- SH3PXD2B (SH3 and PX domains 2B): EXP from CTD PMID:28719234
- SLC19A2 (solute carrier family 19 member 2): IAGP from ClinVar PMID:19643445
- TFAP2B (transcription factor AP-2 beta): ISS from MouseDO

Shown not to apply (2):
- LOXL1 (lysyl oxidase like 1): no association, IAGP PMID:18223248
- MMP9 : no association, IAGP PMID:23441116

Further genes annotated to more specific terms (4):
- ACVR1 (activin A receptor type 1)
- ANAPC2 (anaphase promoting complex subunit 2)
- COL18A1 (collagen type XVIII alpha 1 chain)
- MYRF (myelin regulatory factor)

Disease: angle-closure glaucoma
A glaucoma characterized by closure of the anterior chamber angle such that aqueous outflow is blocked and the intraocular pressure becomes inappropriately elevated leading to optic nerve damage and visual field loss. Angle-closure glaucoma has symptom progressive peripheral vision loss, decreased vision, and pain, redness, and headache in acute cases. Angle closure glaucoma can be caused by anatomically narrow angle, injury to the trabecular meshwork, and injuries to the anterior chamber, such as neovascularization and uveitis.
Identifier: DOID:13550
Synonyms: ACG - angle-closure glaucoma; angle closure glaucomas; closed-angle glaucoma; Narrow-Angle Glaucoma; Narrow-Angle Glaucomas; narrow cleft glaucoma
Parent terms: is a glaucoma
Child terms with annotated genes: primary angle-closure glaucoma (4); Nanophthalmos 1 (1)
